Organism: Drosophila melanogaster
Source: Alliance of Genome Resources curated wild-type expression

Genes expressed here (5):
- ey (eyeless): (adult stage, in situ reporter) PMID:18395827
- Mef2 (Myocyte enhancer factor 2): (adult stage, in situ reporter) PMID:18395827; (adult stage, in situ reporter) PMID:19140035
- neur (neuralized): (adult stage, in situ reporter) PMID:18395827
- scb (scab): (adult stage, in situ reporter) PMID:18395827
- Tab2 (TAK1-associated binding protein 2): (adult stage, in situ reporter) PMID:19140035; (adult stage, in situ reporter) PMID:18395827

Structure: mushroom body alpha lobe surface layer
Surface layer of the mushroom body alpha lobe.
Identifier: FBbt:00100257
Synonyms: alpha-s; alphas; mushroom body alpha lobe surface stratum
Parent terms: is a mushroom body alpha lobe layer
